# ZNF728 (zinc finger protein 728)

Organism: Homo sapiens
Source: ChEA3 tissue library, osteoblast
Content: genes co-expressed with the factor in samples of this tissue

Co-expressed genes (299):
HOXC8, HOXA7, CCN6, FGF7P1, DUXAP8, CYP4F35P, HOXC9, LA16C-60H5.7, SH3TC1, ANKRD20A5P, KCP, KCNS1, ROS1, ANKRD30BP1, HOXC5, ZNF365, EGFLAM, FEM1AP2, IBSP, ENPP5, AL589743.1, RHOT1P1, DUXAP9, ERV3-1, LLNLF-176F2.1,
CTSZ, TRPV2, CCDC158, NLRP1, PTTG1IP, RP11-411B10.5, FAM157A, TNFSF18, COL10A1, RP11-496I2.5, HOXC4, NBEAP3, APOL1, TMEM255B, USP32P3, AOPEP, SPP1, ZNF117, INA, GTF2IP20, RP11-206L10.2, TAOK3, BAIAP2L1, HHIPL1, RP11-34P13.15,
FAP, DCDC2, HOXD3, DNM1P33, ILDR2, GAS6, ANKRD30B, HLA-DPA1, SCN8A, SYT12, RP11-366M4.15, C3orf80, HOXC6, GBA1, HOXA1, GLB1L2, LINC01347, KCNK15, FLVCR2, SPRR2D, VAC14, MTRNR2L4, BACE2, FAM231D, CD74,
MT-ND6, FERD3L, MROH1, DDO, ARSG, TRIM66, RBM22P3, RP11-377D9.1, RPL36AP6, SKAP2, NPAS1, AC009336.19, SH3BGR, NF1P6, RP11-568K15.1, CTLA4, SEL1L3, ATP6V0A1, NPIPA7, VPS53, IRX3, AC145212.2, PLA2G5, ICAM2, VDR,
MARVELD2, SPAG17, ALS2CL, KLHL3, SNX18P26, TIMM8AP1, DEPTOR, HLA-DRB1, TANGO2, HOXC10, CHAD, AMZ1, SLC49A3, MCOLN3, KLKB1, PPFIA1, AC016582.2, SLC9A7, GSAP, RPL21P6, MTRNR2L2, CFAP263, LCNL1, RP11-463C8.4, GOLM1,
MT-ND5, NF1P4, CH507-42P11.8, NRN1, RP11-274B21.2, MAST3, PPFIBP1, RP11-757O6.6, MTND4LP30, HOXA2, ITGB2, MT-ND4, DNASE2, HLA-DRB5, DOK1, NINJ2, FUCA1, KB-226F1.4, SYNE4, RPS15AP25, EXTL1, NDFIP2, GGCX, RAI2, CTD-2245F17.3,
LYPD6B, SIL1, RP11-146E13.5, HRK, MED15P6, SCAND2P, MAN1B1, SLC14A1, RP11-536C10.19, ZNF727, CCDC9B, TMEM63B, PPIP5K1, SMYD3, EPG5, RFPL4AP3, HOXA9, AQP1, ARHGAP27, SRPK3, MAN2B2, ZNF320, NPIPB3, TMEM44, RP11-32B5.1,
RP11-34P13.16, MYO1D, LRRC37A3, PLEKHH2, ITPR3, HLA-DRA, TRIM54, AC092718.1, SMG1P7, CPED1, EGR2, KAAG1, KLC1, GLB1L, KRT19P4, C5AR1, RBM17P2, UPP1, SEC61A2, GLB1L3, RP11-310E22.6, GAS7, LUM, ACTG1P11, ACTG1P2,
TENT5D, HEXB, SLC22A15, RHOXF1P3, RP11-309L24.4, RP11-229A12.2, RPS20P22, ANKRD20A8P, RP1-200G19.1, HCG4, MT-ATP6, TEKT4, ZSCAN18, RP11-429H5.1, RPLP0P11, PIP, FAM117A, PLBD2, CACNA2D1, PLEKHM1, IQSEC2, PCED1B, ARHGEF3, KRT31, KRTAP1-5,
ZNF493, ARMC9, HOOK2, SLC2A11, RP11-927P21.4, CPNE7, LRP2BP, FTCDNL1, MYL5, NBPF11, CTD-2287O16.1, PLXNA3, MT-ND4L, NAGLU, HMGB1P9, RP11-412B14.2, SPATA20, FNIP2, ITGA3, DUX4L28, SUMO1P1, NAV3, FBXL2, DPP4, CYB5D1,
NFASC, CTSK, CHPF, HSPA12A, TPST2, MED15P7, KATNIP, ZNF841, FADS3, HOXA5, ZNF875, HLA-DRB7, ZFYVE28, PLEKHA7, CCL28, FRG1GP, GALNS, FRMD5, MTND6P22, DYRK3, RP11-803A13.1, ILF2P2, GLMP, DCLK2, FRMD7,
CTD-2350C19.5, CFAP99, NDST2, ZNF23, CD80, FRG1BP, HOXA3, CELSR1, CYB5R1, ZNF528, SLC27A1, AF111168.1, FST, CTB-50L17.2, MAPK10, TMEM150A, F2RL1, MED15P1, ZDHHC20P1, LAT, ARHGEF34P, AC098614.2, OOEP, MTND2P9
